# NONHSAG047193

Organism: Homo sapiens
Source: miEAA, NPInter mature

microRNAs (6):
- hsa-miR-34a-3p
- hsa-miR-34c-5p
- hsa-miR-449a
- hsa-miR-449b-3p
- hsa-miR-485-3p
- hsa-miR-744-3p
